Organism: Homo sapiens
Source: ChEA3, ARCHS4 co-expression library
Content: the 300 genes whose expression follows the factor's most closely across public RNA-seq samples

Co-expressed genes (300):
NACC1, U2AF2, SZRD1, CARM1, PRRC2A, TRAF7, PRPF19, RAB35, ATXN7L3, SCAF1, PPP6R1, SENP3, NELFB, IRAK1, PTPA, MAZ, GANAB, KDM5C, AKT1S1, DVL1, ZNF598, ARF3, CIC, PRKCSH, BAG6,
EIF4G1, ERF, CENPB, ARHGDIA, TRIM28, APH1A, LRRC59, PLEKHM2, KLF16, RAVER1, HNRNPL, EEF2, VARS1, USP5, FBXL19, PKM, ANKRD52, UPF1, TAOK2, PPP1R9B, HNRNPUL1, GRINA, CLUH, UBA1, SMG5,
HDGF, PES1, GSK3A, ZC3H7B, CDK16, ANAPC2, INTS1, UBE2Z, SREBF2, EIF4H, FLII, ATAD3A, GNB2, LMNB2, ZNF865, PSMD3, REXO1, DAZAP1, SDF4, SBF1, RAD23B, KLC2, TFE3, H2AX, CHMP4B,
GNB1, ATN1, GIT1, RAB1B, PRKACA, MOGS, XAB2, PRR12, CHERP, HIRA, PIP5K1C, YKT6, CLPTM1, IRF2BP1, RAB5C, HCFC1, UBE2M, PKN1, SCRIB, INCENP, SLC4A2, AP1S1, SH3BP5L, PCNX3, INPPL1,
MINK1, ISY1-RAB43, CIZ1, SART1, MTA2, BTBD2, RANGAP1, FBRS, SF3A1, MLLT1, RPS6KA4, MAP2K2, EIF5A, FAM168B, SEC61A1, ATXN2L, SUPT6H, PTPN23, SND1, SF1, NCOR2, CAPNS1, BLTP2, AKT1, MTA1,
SCYL1, LONP1, DNAJC5, ELOCP4, NMTRS-TGA3-1, IGHD1-1, IGHD1-14, IGHD1-20, IGHD1-26, IGHD1-7, IGHD1OR15-1A, IGHD1OR15-1B, IGHD2-21, IGHD4-11, IGHD4-17, IGHD4-23, IGHD4-4, IGHD4OR15-4A, IGHD4OR15-4B, IGHD5-12, IGHD5-18, IGHD5-24, IGHD5-5, IGHD5OR15-5A, IGHD5OR15-5B,
IGHD6-13, IGHD6-19, IGHD6-25, IGHD6-6, IGHD7-27, IGHVIII-22-2, TRBD1, TRDD1, TRDD2, TRDD3, GCN1, POM121, TRIM60P10Y, CTDNEP1, PNPLA6, TSPY21P, IGHD3OR15-3A, IGHD3OR15-3B, PPP3R1, UBTF, CNOT3, ELOCP13, KRTAP5-14P, ZNF787, YWHAEP2,
ZDHHC8, STRN4, TSPY16P, MTND3P3, CALM3, SF3A2, NFKB2, UBQLN4, TTLL12, MEN1, ELOCP9, IGHD2OR15-2A, IGHD2OR15-2B, SEPTIN9, SSRP1, ZDHHC5, ARHGEF2, HNRNPUL2-BSCL2, ZMIZ2, CDY8P, RNF187, NOP9, NEURL4, TLE5, CPSF7,
NUCB1, DCAF15, P4HB, BAX, CCAR2, WDR1, BCL9L, CMTR1, SLC27A4, GATAD2A, THOP1, TMEM259, E2F1, ZNF512B, HMGA1, NOC2L, MTND3P20, ABL1, DDX54, OGFR, TBC1D9B, MYBBP1A, BOP1, NFE2L1, PPP1R14B,
EIF3B, ARFGAP1, EMD, ANXA6, WIZ, NIBAN2, AP2M1, PYGO2, NCLN, PFKL, YBX1, FBRSL1, ADIPOR2, ATP1A1, CSNK1G2, HSF1, SH3GL1, CHPF2, TSPAN17, FKBP4, DNAJB2, KIFC1, AP2A1, CAD, FLNA,
LAMP1, NCS1, TMEM184B, CHTF8, STIP1, USP19, HNRNPAB, YWHAG, DHX37, SKI, MAPKAPK2, SNRNP70, LSM14B, POLD2P1, FSCN1, ACTN4, LASP1, ATP6V0C, GIPC1, GLYR1, IGKV2D-36, CANT1, SLC25A23, POLD1, SLC25A22,
CEACAMP1, SLC7A1, CAPN15, MAP7D1, ELOCP10, ELOCP34, B4GALT2, RNF40, REPIN1, ARHGAP9, TSSK5P, SYMPK, CEP170B, PIK3R2, HYOU1, HNRNPUL2, PHF19, PRPF8, NDOR1, ILF3, MFN2, PIEZO1, MGAT4B, CLSTN1, GALNT2

Transcription factor: ELK1 (ETS transcription factor ELK1)
